congenital nonspherocytic hemolytic anemia 2
Rattus norvegicus, Alliance of Genome Resources disease annotations

A congenital nonspherocytic hemolytic anemia that has material basis in homozygous or compound heterozygous mutation in the PKLR gene on chromosome 1q22.

Identifier: DOID:0111077
Synonyms: CNSHA2; hemolytic anemia due to red cell pyruvate kinase deficiency; PK deficiency; pyruvate kinase deficiency; pyruvate kinase deficiency of erythrocyte; pyruvate kinase deficiency of red cells
Parent terms: is a autosomal recessive disease; is a congenital nonspherocytic hemolytic anemia; is a Pyruvate Metabolism, Inborn Errors
Evidence codes: IEA electronic annotation

Associated genes (1):
- Pklr (pyruvate kinase L/R): implicated via orthology, IEA based on PKLR (Hsa), Pklr (Mmu)
